Structure: ABarapppp
Species: Caenorhabditis elegans
Database: Alliance of Genome Resources curated wild-type expression
Description: embryonic cell
Identifier: WBbt:0006564
Parent terms: is a embryonic cell

Genes expressed here (3):
- egl-18 (Putative transcription factor egl-18): (Nematoda Life Stage, in situ reporter) PMID:11532911
- elt-6 (Transcription factor elt-6): (Nematoda Life Stage, in situ reporter) PMID:11532911
- hlh-2 (Helix-loop-helix protein hlh-2): (Nematoda Life Stage, immunohistochemistry) PMID:9187144
